Organism: Homo sapiens
Source: Enrichr library Rare Diseases AutoRIF ARCHS4 Predictions
Set type: genes associated with a disease
Resource: https://amp.pharm.mssm.edu/geneshot/

Genes (200):
ABCC1, ACIN1, ACTR2, ADAR, ADCY7, AKT1, ANAPC2, ANXA11, AP5B1, ARAP1, ARHGAP27, ARHGAP30, ARHGAP4, ARHGAP45, ARHGEF1, ARHGEF18, ARHGEF2, ATP2A3, ATXN2L, ATXN7L3, BAZ2A, BCL3, BLTP2, CCAR2, CHPF2,
CHST11, CIC, CLASRP, CLCN7, CMTR1, CNOT3, CPSF7, CRTC2, CSK, CSNK1G2, CTDSP1, CTDSP2, CYTH1, DCAF15, DDX17, DENND4B, DHX38, DIAPH1, DNM2, DOCK2, DOCK8, EHBP1L1, ELF4, ELL, EML3,
ESYT2, FBRS, FLII, FMNL1, FOSL2, FURIN, GAK, GATAD2A, GMIP, GNAI2, GRK2, GRK6, HCLS1, HDAC7, HIRA, HNRNPL, HNRNPUL1, HTT, IGF2R, IKZF1, INPPL1, INTS1, ISY1-RAB43, KDM2A, KDM5C,
KHNYN, KLF13, KLF16, KMT2B, LAPTM5, LCP1, LDB1, LENG8, LGALS9, LRCH4, LYN, MAN2B1, MAP3K3, MAPKAPK2, MCL1, MED12, MED13L, MEF2D, MGAT1, MLLT6, MOGS, MSN, MYH9, MYO1G, MYO9B,
NADK, NBEAL2, NCKAP1L, NCOR2, NFKB2, NLRC5, NOP9, NRROS, NUCB1, NUMA1, NUP210, OGFR, PACS1, PACSIN2, PARVG, PBX2, PCNX3, PHRF1, PIEZO1, PIK3R5, PKN1, PLCB2, PLEKHM2, PNPLA6, POM121,
PPP1R12C, PPP1R18, PPP1R9B, PPP6R1, PRKCD, PRMT2IP, PRRC2A, PTK2B, PTPN6, RAB35, RAPGEF1, RAVER1, RELT, REXO1, RIN3, RNF169, RP11-488L18.4, RPS6KA1, SART1, SBF1, SBNO2, SEC16A, SEPTIN9, SF1, SH3BP1,
SIPA1, SLC38A10, SMCR8, SP1, SRCAP, SRRM2, STAT5A, STAT5B, STAT6, STK40, SUN2, SUPT6H, SYMPK, SZRD1, TAOK2, TATDN2, TBC1D2B, TCIRG1, TEP1, TGFB1, TGOLN2, TLN1, TMEM127, TMEM259, TNFRSF14,
TNIP1, TRAPPC10, TRIM25, TRIP12, TRRAP, TTC7A, TYK2, U2AF2, UBR4, UBTF, UNC13D, UPF1, USP19, VASP, WDR1, WDR81, WDTC1, WIPF1, XAB2, XPO6, ZDHHC5, ZNF592, ZNF710, ZNF865, ZYX

Gene set: Leukemia Myeloid
